Gene set: Partial Trisomy
Species: Homo sapiens
Database: Harmonizome dataset DisGeNET Gene-Disease Associations
Link: https://www.disgenet.org/browser/0/1/0/C1297882
Set type: disease
Association: gene-disease associations curated from genetic association studies
Measurement: genetic association by data aggregation from genome-wide association and other genetic association studies

Genes (28):
- ALK (ALK receptor tyrosine kinase)
- ARSA (arylsulfatase A)
- BDNF (brain derived neurotrophic factor)
- CD38 (CD38 molecule)
- CDKN2A (cyclin dependent kinase inhibitor 2A)
- CSF1 (colony stimulating factor 1)
- CSF1R (colony stimulating factor 1 receptor)
- DERL2 (derlin 2)
- DYRK1A (dual specificity tyrosine phosphorylation regulated kinase 1A)
- ERG (ETS transcription factor ERG)
- ETS2 (ETS proto-oncogene 2, transcription factor)
- FLNA (filamin A)
- FOXF2 (forkhead box F2)
- FOXQ1 (forkhead box Q1)
- GAPDH (glyceraldehyde-3-phosphate dehydrogenase)
- GATA1 (GATA binding protein 1)
- GH1 (growth hormone 1)
- HAND2 (heart and neural crest derivatives expressed 2)
- HSPA13 (heat shock protein family A (Hsp70) member 13)
- KMT2A (lysine methyltransferase 2A)
- MYC (MYC proto-oncogene, bHLH transcription factor)
- PAFAH1B1 (platelet activating factor acetylhydrolase 1b regulatory subunit 1)
- PALB2 (partner and localizer of BRCA2)
- PREB (prolactin regulatory element binding)
- RTL6 (retrotransposon Gag like 6)
- SOD1 (superoxide dismutase 1)
- TFF1 (trefoil factor 1)
- TYRO3 (TYRO3 protein tyrosine kinase)
